Gene set: PMC8482521-mmc7.xlsx-TWIST1 Over Exp RNA-tracking Id TWIST1
Species: Homo sapiens
Database: Enrichr library Rummagene transcription factors
Study: PMC8482521
Set type: gene sets mined from supplementary tables of open-access papers
Resource: https://rummagene.com/

Genes (51):
- AGRN (agrin)
- ANLN (anillin, actin binding protein)
- ANXA1 (annexin A1)
- ANXA3 (annexin A3)
- APP (amyloid beta precursor protein)
- ATP5PF (ATP synthase peripheral stalk subunit F6)
- CALU (calumenin)
- CAVIN1 (caveolae associated protein 1)
- CD82 (CD82 molecule)
- CDH1 (cadherin 1)
- CIT (citron rho-interacting serine/threonine kinase)
- COL1A2 (collagen type I alpha 2 chain)
- DDX21 (DExD-box helicase 21)
- DOCK10 (dedicator of cytokinesis 10)
- FBN1 (fibrillin 1)
- FLRT3 (fibronectin leucine rich transmembrane protein 3)
- GLUL (glutamate-ammonia ligase)
- HMGB2 (high mobility group box 2)
- HMGCS1 (3-hydroxy-3-methylglutaryl-CoA synthase 1)
- HSPG2 (heparan sulfate proteoglycan 2)
- ITPR3 (inositol 1,4,5-trisphosphate receptor type 3)
- LAD1 (ladinin 1)
- LDLR (low density lipoprotein receptor)
- MARCKS (myristoylated alanine rich protein kinase C substrate)
- MYO1B (myosin IB)
- NCAPD2 (non-SMC condensin I complex subunit D2)
- NCAPG (non-SMC condensin I complex subunit G)
- NCAPH (non-SMC condensin I complex subunit H)
- PCNA (proliferating cell nuclear antigen)
- PLAT (plasminogen activator, tissue type)
- PLAU (plasminogen activator, urokinase)
- PRNP (prion protein (Kanno blood group))
- PTGFRN (prostaglandin F2 receptor inhibitor)
- RPL37A (ribosomal protein L37a)
- RPL37AP8 (ribosomal protein L37a pseudogene 8)
- RRM1 (ribonucleotide reductase catalytic subunit M1)
- S100A16 (S100 calcium binding protein A16)
- S100A2 (S100 calcium binding protein A2)
- SFN (stratifin)
- SLC4A7 (solute carrier family 4 member 7)
- SMC2 (structural maintenance of chromosomes 2)
- SMC4 (structural maintenance of chromosomes 4)
- SQLE (squalene epoxidase)
- STMN1 (stathmin 1)
- TK1 (thymidine kinase 1)
- TPT1 (tumor protein, translationally-controlled 1)
- TPT1P8 (TPT1 pseudogene 8)
- TUBB3 (tubulin beta 3 class III)
- TUBB6 (tubulin beta 6 class V)
- VASN (vasorin)
- WNT5A (Wnt family member 5A)
